# IKZF3 (IKAROS family zinc finger 3)

Organism: Homo sapiens
Source: ChEA3 tissue library, colon
Content: genes co-expressed with the factor in samples of this tissue

Co-expressed genes (300):
TNFAIP8, ARHGAP15, SPN, NIBAN3, ITK, TMEM156, CD84, IL21R, IL12RB1, CLEC2D, TLR10, FCRL3, NLRC3, PPM1K, TESPA1, CLEC17A, ZNF101, SP100, CCR4, RCSD1, SLAMF6, ORAI2, FCRL5, PYHIN1, CFLAR,
DOCK8, CARD8, NUGGC, GBP4, FCRL2, LAIR1, CNR2, THEMIS, TMEM154, SLC25A45, XAF1, RP11-705C15.2, RHOH, CD96, CD28, PAX5, PATL2, SP140, TRIM38, HOPX, CYB561A3, MR1, SLC15A2, SHISAL2A, MDM4,
NCKAP1L, STAP1, CD180, SCIMP, FCRL1, NXPE3, TNFRSF13C, SP110, IRAG2, MX2, CCL5, CD3G, LILRB4, TRIM69, RILPL2, CHST12, RNF125, MAN1C1, SLFN12L, ST8SIA4, ST3GAL2, ALPK1, WIPF1, KLRD1, GPR18,
IPCEF1, CD22, ACAP1, POU2F2, C5AR2, TRIM22, GVINP1, LAT2, MS4A1, CYB5R4, TIGIT, PTPN7, GFI1B, POU2AF1, ZNF506, KCNJ15, PARP15, HLA-DQA1, CCR6, VNN3P, VENTX, AKNA, BANK1, PTGIR, MAP4K1,
AP1M1, HELB, C16orf54, IL16, CD6, RBM23, SZT2, SNX29P2, SCAND2P, LRCH3, USP15, ATM, ARL11, INPP5B, PRKCB, POLR2J3, JAK3, FAM153A, VAV1, KLRK1, SNX22, NLRP12, ZNF383, IKZF1, PDE4DIP,
ANKRD44, CYLD, RHD, CCDC141, SEPTIN1, CA5B, PTPN22, TNFRSF9, ZNF26, LAT, KLRG1, APOL4, TRIM56, ZNF382, S100PBP, KYNU, HRH4, C3orf62, RP11-44F14.1, SYNRG, CD2, SLA2, CD19, GPR171, ZNF626,
BEND2, TMEM91, HNRNPA1P54, SLC35E3, TTC16, SSTR2, ZNF333, TXK, C12orf76, GIT2, FAM228B, ZNF891, NANOG, USP8, ZNF529, P2RY8, TNFSF14, ZNF791, TNFSF13B, ESR1, TMC8, RPS6KA5, ZSCAN30, FCAR, ZFP14,
DOCK2, ZFP82, ITGAL, PTPRC, CCDC122, CACNA1A, SV2B, SAG, SLA, SLC26A8, FCRLA, BTLA, AICDA, USP4, ZNF548, INPP5D, HINFP, CD37, P2RX5-TAX1BP3, FAM221A, SNX20, SYNE1, ZNF793, RIPOR2, FTO,
CLN5, PARP11, ZNF445, ZNF726, SOD2, ZNF549, MCF2L2, ZNF568, C2orf92, PGBD4, SLC24A4, MYLK3, GCSAML, MTRFR, WHAMMP3, SHISA9, KCNB1, SASH3, HVCN1, FRRS1L, TOGARAM2, CD53, ZNF419, GPR65, CD79B,
ZBTB25, SPOCK2, ATXN3, PDE6B, CASP8, MTO1, WTIP, ZNF527, RP11-307A17.2, FGD2, TCAF2, SLAMF1, CERKL, FAM241A, HTN1, ASPA, RINL, ELMO1, FLT3LG, YIPF4, INTU, ANKRD36BP2, GPR82, ZNF154, KIR3DX1,
GABPB2, SLC12A3, PSD4, ASB3, ZBTB8B, CD48, TRIM73, BTK, TCEANC2, MPV17L, C2orf81, EVL, ESR2, WDPCP, ETS1, ADAM32, TPTEP1, TRAF3IP3, RGS13, FRK, SYTL1, KLF8, NABP1, CCDC125, RP5-1000K24.2,
PIK3CG, CCDC144A, KLHL6, KIF6, SIGLEC8, NCR1, ZNF347, CSF2RA, MORN3, ZNF850, PKD1L2, CCDC30, ZNF736, CLECL1, XKR4, UNC80, GIMAP2, OPA3, ZC3H12D, CFAP251, CCDC144BP, ZNF826P, TCF23, CYP4F8, RP11-169L17.3
